ECGI10
Homo sapiens, Harmonizome dataset CCLE Cell Line Gene CNV Profiles

A immortal human esophagus-derived cell line cell that has the characteristics: Produce hypercalcemia in nude mice. PTH-related protein, IL-1alpha producing. (Cell Line Ontology, CLO_0051378)

Set type: cell line
Association: gene-cell line associations by copy number variation of gene across cell lines
Measurement: copy number variation by microarray

High copy number (1289):
IL18RAP, MIR4772, RNU6-76P, IL33R, IL36R, TMEM182, ZWINT, STARD13, MAP4K4, IL18R1, STARD13-AS, SLC67A2, SLC9A4, SLC9A2, IL1R2, IL1R1, KL, LINC00423, PDS5B, FCN1, OLFM1, MRPL45P2, NPEPPS, KPNB1, NRL,
DHRS4L1, CPNE6, CARMIL3, FITM1, DCAF11, EMC9, PSME2, PSME1, PCK2, RNF31, CHMP4A, NEDD8, NEDD8-MDP1, REC8, TM9SF1, IPO4, TGM1, GMPR2, TSSK4, MDP1, TINF2, IRF9, LOC401557, DHRS4-AS1, MIR876,
FCN2, MIR3689D2, MIR3689D1, MIR3689C, MIR3689B, MIR3689A, MIR3689F, MIR3689E, BTBD3, MKKS, SNAP25, JAG1, LAMP5, SLX4IP, DHRS4, MIR4474, MIR491, TBKBP1, TBX21, EFCAB13, MYL4, WNT3, RPRML, MIR5089, WNT9B,
GOSR2, KCNT1, LCN9, GLT6D1, SOHLH1, PPP1R26, CAMSAP1, PPP1R26-AS1, LCN1, OBP2A, PIERCE1, LINC01502, PAEP, MRPS2, CTSG, GZMH, CMA1, CBLN3, RIPK3, NFATC4, KHNYN, SDR39U1, NYNRIN, ADCY4, RABGGTA,
LTB4R, NOP9, CIDEB, LTB4R2, DHRS1, GZMB, SP6, LINC02907, SCRN2, LRRC46, MRPL10, OSBPL7, ITGB3, MIR873, LOC286094, KHDRBS3, LRRC26, MIR3621, ANAPC2, RNF208, TMEM203, NDOR1, CIMIP2A, RNF224, SLC34A3,
CYSRT1, TUBB4B, TPRN, SSNA1, NRARP, EDF1, MAMDC4, PHPT1, OR1G1, MIR3924, C8G, LCNL1, CLIC3, PTGDS, LCN12, FBXW5, PAXX, MIR4479, OR1A2, TRAF2, OR1D5, MLLT3, MIR4473, SLC24A2, ACER2,
RPS6, MIR1253, LOC339593, ANKEF1, PAK5, SNAP25-AS1, HACD4, LINC02089, TMEM250, ENTR1, PMPCA, MIR602, EHMT1, ENTPD8, NSMF, NOXA1, NACC2, CDC27, SNAPC4, UBAC1, C9orf163, INPP5E, SEC16A, DNLZ, CARD9,
LHX3, LGSN, AJM1, MIR4292, PNPO, PRR15L, MIR152, COPZ2, CDK5RAP3, SP2, PLRG1, AP1G2, JPH4, DHRS2, STXBP6, SLC25A35, RANGRF, COL5A1, LINC00324, PFAS, CTC1, AURKB, ALOX12B, MIR4314, VAMP2,
HES7, PER1, CNTROB, ALOX15B, TMEM107, GUCY2D, BORCS6, MIR4521, ALOXE3, TRAPPC1, STPG3-AS1, STPG3, OR1E2, NELFB, OR1E1, OR3A3, ASPA, SPATA22, TOR4A, FOCAD, OR11H2, SNX11, DPP7, GRIN1, MAN1B1,
OR1D2, ENTPD2, MAN1B1-DT, LINC02908, FUT7, UAP1L1, NPDC1, ABCA2, SAPCD2, LCN8, OR1A1, LCN15, RABL6, OR3A1, OR3A2, CCDC183, CCDC183-AS1, TMEM141, GUSBP4, OR3A4P, MIR4673, DENND4C, CLUH, PAFAH1B1, ZMYND19,
ARRDC1-AS1, ARRDC1, DERL2, C1QBP, LRP4, LRP4-AS1, LOC339166, WSCD1, PLIN2, METTL16, OR4K1, OR4K5, OR4M1, OR4Q3, DPH7, OR4K2, MIR4768, MRPL41, OR4N2, CBX1, NFE2L1, MIR1203, CEBPE, C14orf119, MIR208B,
ZFHX2, THTPA, NGDN, HASPIN, ITGAE, KCNAB3, SCARNA21, CHD3, LOC284023, TMEM88, KDM6B, NAA38, CYB5D1, CFAP52, DHRS7C, LINC01242, HMGCLL1, HCRTR2, RXRA, BEND6, BAG2, RAB23, COL21A1, SPDYE4, CCDC42,
ARHGEF15, KIAA1586, ZNF451, TUBBP5, SLC52A1, ZNF232, SNORD10, SNORA67, SNORA48, EIF4A1, SENP3-EIF4A1, SENP3, TNFSF13, MPDU1, CD68, SOX15, ZFP3, DAD1, TRPV3, RAP1GAP2, MIS12, LOC728392, NLRP1, ATP1B2, OR1D4,
PHF3, PTP4A1, DIPK1B, SNHG7, LOC100128593, LCN6, SNORA17A, SNORA17B, LCN10, RNF222, RPL26, LOC100128288, KRABD2, MYH10, ADAMTSL1, HAUS6, SAXO1, SCARNA8, RRAGA, ZFAT-AS1, RPAIN, NUP88, DST, NHS, PNPLA7,
ZNF594, USP6, FOXD4L5, SCIMP, LOC100130950, DMRT1, DMRT2, DMRT3, OXA1L, MIR4707, RBM23, C14orf93, HAUS4, PRMT5, AJUBA, PSMB5, CDH24, PSMB11, REM2, ACIN1, MMP14, LRP10, MRPL52, ALOX15P1, C17orf100,
MIR4520-1, MIR4520-2, SLC13A5, ATP2A3, TXNDC17, MED31, SLC7A8, SLC7A7, P2RX1, LINC00583, FBXO39, XAF1, KIAA0753, CSTPP1, BCL2L2, PPP1R3E, PABPN1, BCL2L2-PABPN1, MIR208A, SLC22A17, IL25, CMTM5, EFS, MYH6, HOMEZ,
P2RX5, P2RX5-TAX1BP3, EMC6, TAX1BP3, DHRS4L2, TNFSF12, SLC35G6, TNFSF12-TNFSF13, POLR2A, NLGN2, CHRNB1, ZBTB4, RPL29P2, SPEM2, SPEM1, TMEM102, FGF11, PLSCR3, BMP5, SHPK, RCVRN, TNK1, TMEM256-PLSCR3, SLC2A4, TMEM256,
GPS2, EIF5A, NEURL4, ACAP1, YBX2, GLP2R, USP43, TRPV1, GFRAL, SACK1B, PIMREG, AIPL1, PITPNM3, MPDZ, PRIM2, KHDRBS2, LOC441601, SH3GL2, MFSD6L, OR4K13, MIR3152, PIK3R6, WRAP53, CER1, LOC389705,
TTC39B, FREM1, LOC646813, ABHD4, NTN1, SCARF1, PRPF8, RILP, SNAPC3, CCDC171, PSIP1, ENO3, INCA1, CAMTA2, SPAG7, KIF1C, MNT, SNORD91B, SNORD91A, TSR1, SRR, FXR2, SGSM2, LURAP1L, TYRP1,
CHST1, PSMB6, PLD2, GLTPD2, CYB5D2, SAT2, SHBG, MIR3183, AGPAT2, EGFL7, MIR126, MIR4674, TIMM22, NDEL1, GLDC, RABEP1, MYO1C, OR4K17, SNORD67, MIR5582, MIR30D, MIR30B, VMO1, DOC2B, KCNV2,
ATG13, CKAP5, ZNF408, ARHGAP1, ZMYND15, ACADVL, MIR324, ELP5, PHF23, DVL2, CTDNEP1, GABARAP, CLDN7, TEKT1, ALOX12P2, TMEM92, SGCA, H1-9P, PPP1R9B, COL1A1, NGFR, LOC284080, DLX3, DLX4, ZZEF1,
HOXB1, MIR10A, HOXB4, HOXB5, HOXB2, HOXB3, UBE2G1, DHX33, NCBP3, NFIB, CAMKK1, GLIS3-AS1, OR4K14, MYH7, CTNS, VLDLR-AS1, VLDLR, TM4SF5, PHOSPHO1, FLJ40194, LINC01235, PIK3R5, GNGT2, ABI3, ANKFY1,
ZNF652, MED11, ARRB2, PELP1, DMAC1, C17orf107, CHRNE, GP1BA, PFN1, RNF167, SLC25A11, EFNB3, ZDHHC21, OR4K15, BNC2, SLC43A2, CXCL16, SCO1, TMEM220, MAGOH2P, ADPRM, MYH3, MYH4, MYH1, MYH2,
LOC100507384, MINK1, BHLHA9, LINC02716, MYH13, MYH8, RFX3, CRK, SMTNL2, HARBI1, MIR3160-1, MIR3160-2, CHRM4, DGKZ, MIR4688, MDK, CREB3L1, ZFAT, LOC653486, ZXDB, STX8, REPS2, DNAH2, YWHAE, FOXD4L3,
DLG4, ASGR1, ZNG1E, SLC16A11, CLEC10A, PDK2, SAMD14, NXPH3, PHB1, ITGA3, DKFZP434A062, GPSM1, HOXB-AS3, HOXB6, HOXB7, HOXB13, PRAC2, PRAC1, MIR3185, HOXB8, TTLL6, MIR196A1, HOXB9, CALCOCO2, GIP,
ATP5MC1, QSOX2, SNF8, UBE2Z, IGF2BP1, SPNS3, TINAG, RTN4RL1, CC2D2A, ACTBL2, SPOP, SLC35B1, GAS7, RPPH1, PARP2, B4GALNT2, ST3GAL1, TP53, IL33, UHRF2, POMGNT2, GASK1A, PITPNA-AS1, OR4C12, INPP5K,
OR11G2, SNORD126, TTC5, CCNB1IP1, PITPNA, ASGR2, OR11H4, OR11H6, CCN4, NDRG1, OR4L1, PIRT, TMEM238L, SLC35C1, PHF21A, TRARG1, PEX16, LARGE2, OR4N5, FREY1, MAPK8IP1, CRY2, MYBBP1A, GGT6, SMARCA2,
ABR, PUM3, AMBRA1, ZXDA, LOC100506388, SPNS2, IL1RAPL1, TPD52L3, NBDY, F2, BACC1, BCL6B, MIR497, RNASEK, MIR195, SLC16A13, ALOX12, LOC100506713, RNASEK-C17orf49, MIR497HG, PIP4P1, APEX1, KLHL33, OSGEP, TEP1,
TAC4, FLJ45513, KAT7, DPH1, OVCA2, MIR212, MIR132, HIC1, KDM4C, ROCK1P1, FAM117A, PLCB4, RANBP6, MIR4665, USP14, THOC1, MIR101-2, RCL1, SPATA6L, PLPP6, AK3, CDC37L1, HIGD1A, CYP8B1, ACKR2,
NKTR, ZNF662, KRABD1, ZBTB47, KLHL40, CCDC13-AS1, CCDC13, HHATL, CACNA1B, DBIL5P, MRM3, GEMIN4, TLCD3A, TMEM71, SLA, PHF20L1, LINC00470, ZNF18, TG, LIAT1, ALOX15, GLIS3, RFLNB, SKAP1, SLC1A1,
CDKN2B, FAAH2, RPH3AL, METTL4, NDC80, CBX3P2, COLEC12, EMILIN2, KCTD11, TMEM95, DLGAP1-AS5, SLC6A10P, MIR22HG, TLCD2, MIR22, DNAH9, SHISA6, NXN, BRD10, ERMP1, MLANA, INSL6, CD274, HNRNPKP3, CDKN2B-AS1,
SMG6, API5, TYMS, CLUL1, TYMSOS, LOC727896, LPIN2, ADCYAP1, CACNA1G, REV3L, DLGAP1-AS3, SLAMF6, SERPINF1, SERPINF2, WDR81, SYT13, RLN1, RIC1, INSL4, PLGRKT, MIR129-2, MIR744, UBXN2B, CYP7A1, MAP2K4,
TTC17, CA10, YES1, DOCK8, TRAF3IP2-AS1, TRAF3IP2, ADAM6, SMYD4, EIF2B4, GTF3C2-AS1, SDCBP, LOC100507651, LOC286177, LINC00588, TFAP2D, TFAP2B, NHLH1, PEX19, MIR4732, MIR451B, MIR451A, MIR144, SLAMF7, TRIM54, MPV17,
SLC30A3, UCN, DNAJC5G, PDCD1LG2, MIR670, SEC14L1P1, ALKBH3-AS1, ALKBH3, CETN1, CD84, SLAMF1, ELAC2, LOC221122, TP53I11, LINC00670, ENOSF1, MYOCD, SLC5A6, ATRAID, ARHGAP44, MYOM1, EHF, NSMAF, GTF3C2, CDRT15P1,
COX10-DT, TSPAN18, DHRS13, FLOT2, PRDM11, RLN2, FAM110B, SMCHD1, ERAL1, FAM222B, NCSTN, COPA, FYN, VANGL2, SUMO1P3, LY9, PHF12, CAD, MIR4307, NOVA1, ALX4, C11orf96, ACCSL, SPIN2B, SPIN2A,
TOX, RPA1, MYL12B, MYL12A, HS3ST3A1, CD82, SNX17, KRTCAP3, FNDC4, NRBP1, GCKR, IFT172, ITLN2, F11R, ARHGAP30, USF1, NECTIN4, TSTD1, RPS16P5, ITLN1, CD244, CD48, DLGAP1-AS1, TGIF1, SHISA3,
LINC00226, ACCS, EXT2, MLIP-IT1, SLC23A2, AQP7, RASSF2, LOC654342, PTPRD, ZNF513, FTH1P3, PPM1G, PCNA, PCNA-AS1, TMEM230, LOC643406, LINC00658, DLGAP1, LINC00654, HSD17B12, ELOVL5, MIR5685, KLHL31, DEFB112, DEFB110,
LRRC1, NFX1, BEND4, PAMR1, GRXCR1, DCAF4L1, SLC30A9, TMEM33, MIR4731, MIR1343, APIP, MGC12916, CDRT15, AQP3, PROKR2, CHST10, NMS, FBXO9, CILK1, GSTA3, GSTA4, GPCPD1, BMP2, MIR5586, FOXG1,
CHGB, LRRN4, TRMT6, COX10, FERMT1, LINC00645, CRLS1, MCM8, CHMP5, SHLD1, ATP8A1, GSTA7P, NOL6, ESCO1, GCLC, MTAP, PDHX, HAO1, C8orf48, TMX4, HS3ST3B1, PDCL3, SLC1A2, LONRF2, TVP23C,
CDS2, LINC00639, ASIC2, BAG1, SPINK4, LOC100507205, GSTA1, GSTA5, MIR320C1, GCM1, RBIS, CDRT4, E2F5, FOXO3, CA13, CA3, CA2, LINC01551, CLEC14A, SSTR1, RPL31, TMEM14A, TRAM2, LOC730101, PAQR8,
EFHC1, JAK2, GREB1L, SNRPD1, TEKT3, STARD7-AS1, SNORD89, CNOT11, RNF149, MIR5696, CD44, B4GALT1, AFG1L, SUGT1P1, ANKRD18B, GPAT2, ABHD3, ANKRD26P1, TVP23C-CDRT4, CA1, APTX, DNAJA1, CREG2, RFX8, ABRA,
TKTL2, NPY5R, NPY1R, TMA16, VPS53, SMU1, ASTL, DUSP2, ADRA2B, CDRT7, MCM3, IL17F, IL17A, MIR206, MIR133B, MIR1288, PMP22, CIAO1, TMEM127, STARD7, MEIS3P1, GGT8P, TEKT4, LOC442028, MAL,
MRPS5, FAHD2CP, C2orf92, TMEM215, MIR3127, FBXW10B, ANKRD39, ANKRD23, CNNM3, CNNM4, SEMA4C, CENPV, UBB, ZAP70, LINC00221, ZFPM2, SNRNP200, RIGI, ANXA2P2, PTENP1, ZNF514, ZNF2, TOPORS, TZMP1, FAM95A,
ANKRD20A8P, TRIM49C, PROM2, PIGL, LGALS9B, ACTR1B, COX5B, PRSS3, SPTSSA, LOC390705, NAF1, FAHD2A, KCNIP3, FAM178B, ACO1, IFNW1, IFNA4, IFNA7, IFNA21, IFNA14, ZHX2, LINC01094, IFNA17, MIR4503, SLC25A21-AS1,
LMAN2L, FER1L5, MIR31, SNORD65, TRPV2, SNORD49B, SNORD49A, TRIM16, TBC1D8, BAZ1A, CFL2, IFNE, ITPRIPL1, NCAPH, IFNA5, TTC19, TBC1D26, CDRT15P2, TMEM131, KLHL9, IFNA6, IFNA1, IFNA2, IFNA13, IGBP1P1,
IFNA8, NDUFB6, UBAP1, PKHD1, NPAS2, DCAF12, IFNB1, ZSWIM7, ADORA2B, MIR31HG, ARID5A, KANSL3, UNC50, COA5, MGAT4A, IFNA22P, IFNA16, TRIM43B, MIB1, TXNDC9, NEURL3, ZNF286A, GOLGA8S, OXR1, SNORD121A,
CDRT15L2, UBE2R2, FOXA1, CNGA3, INPP4A, C2orf15, LIPT1, MITD1, MRPL30, KIF24, ZNF287, NCOR1, REXO1L1P, CRACDL, IFNA10, TSGA10, TAF1L, FAHD2B, SMCR5, UBAP2, TRIM43, LYG2, AFF3, MIPOL1, PPP2R3C,
FAM177A1, SPATA31F2P, PRORP, NUDT2, SNHG29, LRRC75A, PSMA6, INSM2, NFKBIA, DCLK2, PAX9, EIF5B, PEMT, LYG1, VWA3B, MIR33B, SREBF1, BRMS1L, PTCSC3, TMEM11, MYORG, RALGAPA1, NATD1, NKX2-8, NKX2-1,
ACTR3BP2, GLOD4, REV1, USP22, SNX6, KRT16P3, CCDC144CP, RAG1, RAG2, IFTAP, FAM133DP, TOM1L2, GALT, CCDC144NL, ZNF624, ENHO, DNAI1, CNTFR, DHRS7B, COMMD9, FAM219A, SPMIP6, MCTP1, SRP54, MIEF2,
SHMT1, SMCR8, SFTA3, MBIP, TRAF6, SPATA31F1, CCL21, CCL19, CCL27, IL11RA, PAGE3, FOXR2, USP51, PAGE5, MTRNR2L10, VCF2, ITIH6, PRR5L, FOXO3B, PLD6, DCTN3, RPP25L, SIGMAR1, ARID3C, CNTFR-AS1,
COPS3, FBXW10, TVP23B, RRAGB, ATPAF2, FLII, GID4, OR11H12, TOP3A, KCNJ12, KCNJ18, SACK1G, LLGL1, ALKBH5, MYO15A, DRG2, RASD1, MAP2K3, MAGEH1, MIR4536-1, PAGE2B, SNORA11, MAGED2, MIR3973, FLCN,
MED9, NT5M, TNFRSF13B, ALDH1B1, IGFBPL1, ANKRD18A, FAM201A, MPRIP, DRC3, CRIP1, CRIP2, TEDC1, PRPSAP2, MTA1

Low copy number (1031):
GSDME, CNTLN, NFXL1, TUSC3, BARX2, MIR924HG, MREG, TRAPPC9, FBXO15, TIMM21, C18orf63, CNDP1, TSHZ1, PTGR3, ZNF407-AS1, CNDP2, C18orf54, STARD6, TXNL1, LINC00908, BOD1L2, FECH, NARS1, MIR3591, MIR122,
ST8SIA3, LOC100505549, GTF2B, GBP7, GBP5, PKN2, GBP4, SLC66A2, TXNL4A, HSBP1L1, MC4R, PMAIP1, AMOTL1, CFAP53, CXXC1, MBD1, CORIN, CTBP2, CSNK1G1, EFL1P1, PAQR5, CAPZB, GABRG1, KCNK13, CLCN4,
ZFYVE26, GABRA4, GUF1, LINC00598, PCLAF, TRIP4, SERGEF, TRANK1, GNPDA2, YIPF7, GABRA2, CYB5A, COX7B2, SMIM21, DIPK1C, SNORA37, POLI, CCDC68, DYNAP, RAB27B, LOC100505474, CRIM1, HCG4B, CDH20, LMAN1,
GRP, RAX, ZNF532, ZCCHC2, RBMXL1, GBP2, GBP1, KYAT3, TTPA, YTHDF3, GGH, NKAIN3, FKBP3, FANCM, MIR4470, ASPH, SALL3, MIR4320, MEGF11, ARID1B, SKA1, MIR548AI, NFS1, ROMO1, RBM39,
ZNF516, C20orf173, LINC03122, MIS18BP1, AKNAD1, RYBP, CPLX4, OACYLP, SNAR-H, NORAD, MIR4776-2, MIR4776-1, SUZ12P1, SVIL, SACK1C, GDF5, CEP250, ABCC6P2, GABRB1, CA8, SCAND1, ZNF609, SERPINB13, SERPINB12, RAB2A,
SERPINB2, VPS4B, KDSR, HMSD, SERPINB7, MBD2, BPIFB1, BPIFA1, BPIFA4P, BPIFA2, RBM12, BPIFB2, BPIFB6, RTTN, BPIFB3, SERPINB3, LOC339298, SPAG4, KCNIP4, CPNE1, ERGIC3, COG6, MIR4529, LOC100130298, ONECUT2,
THUMPD3, PHLPP1, MIR548AV, SYNE2, ARHGAP24, RBFA, UQCC1, PARD6G-AS1, CDH19, EIF6, MMP24, PHF20, MAML2, SPANXN1, CCDC6, SERPINB4, LINC-ROR, LOC400654, SERPINB10, SNTA1, CDK5RAP1, ZNF341, PXMP4, CHMP4B, SHC4,
DSEL, SEC11C, RNF152, ATP8B1, ATP9B, LOC284009, AAR2, EPB41L1, BPIFA3, DIAPH3-AS1, CNBD2, SYN3, ADNP2, MIR5011, PROCR, ELL2, HCCS, MSL3, ATXN3L, LINC01203, GS1-600G8.3, FAM9C, MAPK10, ZNF407, SERPINB5,
SUN5, BPIFB4, C20orf144, NECAB3, E2F1, ACTL10, EIF2S2, MIR383, CD226, RALY, MIR4755, ASIP, TP53INP2, HMGB3P1, MAP1LC3A, NCOA6, ACSS2, AHCY, MIR644A, DYNLRB1, PIGU, MYH7B, MIR499A, MIR499B, EDEM2,
GSS, TRPC4AP, PARD6G, RELCH, NFATC1, ALPK2, TBK1, XPOT, KCTD8, CHD7, MIPEPP3, RAB5IF, MIR4268, SLA2, TGIF2-RAB5IF, TGIF2, MYL9, CHPF, TMEM198, MIR3132, MIR3131, WNT6, WNT10A, CYP27A1, SLC23A3,
PRKAG3, ASIC4, DNPEP, CRYBA2, ABCB6, CFAP65, ZFAND2B, DES, IHH, LOC100129175, FEV, GMPPA, RETREG2, SPEG, LINC00608, MIR375, CDK5R2, MIR153-1, RESP18, STK16, DNAJB2, GLB1L, ANKZF1, ATG9A, PTPRN,
TUBA4A, TUBA4B, DSN1, AMELX, TLR7, TMSB4X, TRAPPC2, EGFL6, RAB9A, TTLL4, CNOT9, STK36, RNF25, SLC11A1, VIL1, CTDSP1, MIR26B, PLCD4, ZNF142, USP37, BCS1L, CBFA2T2, ITCH, TCEANC, C12orf56,
ARHGEF3, SIGLEC5, PIGN, SLC4A3, OBSL1, INHA, STK11IP, NHEJ1, OFD1, CXCR2, CXCR1, NDRG3, CATIP, TMBIM1, SERPINB8, FER1L4, COMMD8, IFNL1, IFNL2, ACP7, FBXO17, MRPS12, SARS2, FBXO27, TNFRSF11A,
ALG14, CDH7, CNPPD1, GPBAR1, AAMP, PNKD, CXCR2P1, RUFY4, DLGAP4, SATB2-AS1, SATB2, MTCL2, LGALS4, RASGRP3, GMFG, LRFN1, SYCN, NCCRP1, IFNL3, TCF4, PARD3B, CARF, WDR12, ATP10D, NFKBIB,
CCER2, HNRNPL, ECH1, RINL, SIRT2, LOC100287792, TTI1, CFLAR-AS1, LOC100507140, BZW1, CFLAR, HYCC2, CBLN2, ZNF546, PSMC4, ZNF780A, ZNF780B, DYRK1B, MIR4530, ZFP36, MED29, PAF1, SUPT5H, DLL3, TIMM50,
PLEKHG2, RPS16, LGALS14, LEUTX, SAMD4B, CLC, LGALS16, LGALS17A, EID2B, LOC100129935, EID2, SELENOV, LGALS13, LOC100505817, VCX3B, ARPC2, SAMHD1, RPL37A, IGFBP5, SOCS6, TLDC2, RAD51B, MAIP1, MIR641, PAK4,
ICA1L, MSR1, TMX3, FARSB, EIF3L, SNORA71C, SNORA71B, SNORA71A, SNORA71E, SNORA60, SNHG17, SNHG11, SNORA71D, ADIG, RALGAPB, MROH8, BPI, SNORD11, NOP58, SNORD70, SNORD11B, TGM2, VSTM2L, RPRD1B, ORC2,
LINC00489, AOX1, CASP10, NDUFB3, KIAA1755, FBL, FAM117B, LIPC, CTDP1, SLC10A4, FAM9B, FAM9A, GPM6B, TNS1, IGFBP2, TNP1, SERTAD1, SERTAD3, GBE1, TYW5, NIPAL1, SACK1D, CCNP, TTC9B, HIPK4,
PRX, PLD3, LOC200726, ADAM23, CRYGB, CRYGC, CRYGD, PLEKHM3, MOGAT1, CD28, IDH1-AS1, IDH1, RPE, CRYGA, CCNYL1, MIR4775, FZD5, METTL21A, ZNF385D, RPN2, MANBAL, GHRH, CCDC140, NNAT, BLCAP,
CTNNBL1, NIF3L1, CLK1, PPIL3, KCTD18, SGO2, AOX2P, SPATS2L, LHFPL3, MAP3K10, DHX35, PECR, TMEM169, LINC01963, XRCC5, LOC100288814, SLAIN2, C2orf69, CNGA1, SLC32A1, ACTR5, EEF1B2, SNORA41, SNORD51, AKT2,
C19orf47, CCDC102B, MIR3130-1, MIR3130-2, MYL1, KCNE4, CTLA4, ICOS, CREB1, TMEM237, STRADB, CASP8, TRAK2, SRC, FZD7, LOC100506746, C4orf36, SLC10A6, SUMO1, LOC339568, BLVRB, ATIC, FN1, ACSL3, MRO,
FRYL, MIR651, LINC00305, LOC100505776, NDUFS1, GCSHP3, CMKLR2, NRP2, DIAPH3, EMILIN3, LPIN3, SHKBP1, MDH1B, FASTKD2, B9D2, EXOSC5, TMEM91, BCKDHA, TGFB1, MAP2, ACADL, KANSL1L, SGPP2, CYP20A1, LBP,
LOC100507443, C2orf80, PLCG1, PAX3, ERICH5, RBL1, MIA-RAB4B, RAB4B-EGLN2, EGLN2, SNRPA, RAB4B, MIA, ZNF804B, PSG3, CLVS1, MAFB, CPA6, PSG8, TPSG1, ZSWIM8-AS1, NDST2, NOMO1, SERPINB11, GPR143, CDK15,
NPIPA1, LOC100130451, SMARCAL1, ARHGAP40, LINC00299, INO80D, CPO, LTBP4, ZDBF2, AXL, B3GNT8, CYP2A13, ERICH4, DMAC2, CYP2S1, CYP2B7P, TACR1, PTH2R, PIKFYVE, LANCL1, LYPD4, DMRTC2, ARHGEF1, RPS19, CD79A,
RABAC1, ATP1A3, TOP1, ZHX3, CATSPERT, CEACAM8, FLACC1, ACTMAP, NUMBL, COQ8B, LOC400655, SCG2, CAMK2G, ZAR1, MPP4, ALS2, MAPK4, POFUT4, CHCHD1, ZSWIM8, VWC2L-IT1, EPHA4, CEACAM7, CEACAM21, CEACAM4,
NRBP2, PUF60, CCDC166, LINC02878, MIR4664, SACK1H, ZNF707, MAPK15, WDR70, MIR2355, HNRNPUL1, CCDC97, ABI2, MRPL44, SERPINE2, RAPH1, CEACAM3, GRIK5, ZNF574, CEACAM6, H3P6, CEACAM1, ITPKC, MIR937, SCRIB,
UNC80, SHARPIN, MAF1, CYC1, WDR97, GPAA1, LOC643542, AP1S3, CCL20, WDFY1, MIR5702, DIRC3, LINC01630, MEX3C, ANOS1, BARD1, VWC2L, TLR8-AS1, TLR8, CEACAM5, VCX2, SLC19A3, EPPK1, MIR661, FTCDNL1,
TXK, SEC24C, GLUD1P3, BMS1P4, DPY19L2P4, CYP2G1P, CPS1-IT1, CPS1, GSK3A, ERF, ZNF526, CXCL17, LOC646736, SPTBN4, AFF1, HGH1, IQANK1, EXOSC4, GRINA, PARP10, SPATC1, OPLAH, CACNA1H, LINC00607, ME2,
MROH1, MFF, MIR5703, TM4SF20, SLC19A4P, STEAP1, SCX, HSF1, BOP1, DGAT1, SLC52A2, CATSPERQ, FBXL6, SCRT1, MIR939, MIR1234, LOC145837, RPLP1, KIF23, PLEC, ZNF696, MAFA, ZFP41, GLI4, MIR4323,
LOC100505622, FAM124B, CUL3, LYPD2, SLURP1, THEM6, CYP11B1, LY6E, CYP11B2, LY6S-AS1, LY6E-DT, DEDD2, LY6H, BMPR2, MIR548F2, ZNF34, PCAT19, IRS1, DAW1, ZNF251, CPSF1, COL4A3, SIPA1L3, STEAP2, PPP1R16A,
GPT, LRRC24, LRRC14, C8orf82, RECQL4, SLC33A2, CYP2F1, ADCK5, FOXH1, KIFC2, CYP2B6, TOP1MT, GSDMD, NAPRT, MROH6, MIR4439, ARC, GML, PSCA, LOC100288181, LY6K, CNFN, LIPE, TMEM145, RPL8,
ZNF517, DPY19L2, SLC39A4, AGFG1, KAT6B, POU2F2, CFAP69, VPS28, ARHGAP26, ADGRB1, RHPN1, RHPN1-AS1, ADSL, CIC, PAFAH1B3, PRR19, TIGD5, OSBPL10, PRPS2, ABCA12, MYO5B, TNS2, PPIH, GPR20, RIMKLA,
C8orf33, MRTFA, PPIB, GGT7, SNX22, MEGF8, ZNF16, LINC01300, EEF1D, NYAP2, PYCR3, IKZF2, WWC3, RHBDD1, ZFAND3, ELAC1, TRIM64B, ZMYND12, PPCS, MID1, LINC00593, ARHGAP39, DENND3, TONSL, DOCK10,
TMED10P1, ZNF252P-AS1, ZNF252P, MIR629, TLE3, CIAO2A, SNX1, LOC100129924, SVBP, ERMAP, C1orf50, P3H1, CLDN19, YBX1, SKOR1, CALML4, CLN6, SNAPC5, SNORD16, RPL4, SNORD18A, SNORD18C, SNORD18B, C15orf61, IQCH-AS1,
SLC45A4, SPESP1, LINC00051, ANP32A-IT1, MIR4312, JRK, SCARNA14, TIPIN, CAP1, RLF, TMCO2, ZNF7, ZNF250, LCTL, DMAP1, TMEM53, KIF2C, FEM1B, CCDC30, MARCHF4, VCX, ZNF691, USP3, MAP2K5, AAGAB,
IGDCC3, EWSAT1, MALT1, UROD, GUCA2B, ZFTRAF1, GLCE, COL9A2, PPT1, ZMPSTE24, COMMD5, IQCH, DIS3L, PARP16, MIR5584, MIR4311, BCL2, SNORD46, SNORD55, SNORD38B, SNORD38A, RPS8, IGDCC4, PTP4A3, ZC3H3,
SMAD6, CHRAC1, COL4A4, RAB11A, DAPK2, MIR4511, HYI, CDC20, MED8, MPL, ELOVL1, DENND4A, FBXL22, TIE1, CFAP57, TMEM125, EBNA1BP2, CFAP144, C1orf210, USP3-AS1, CCDC24, SLC6A9, PTPN13, HECTD3, GUCA2A,
DUS4L, PRKAR2B, HBP1, CILP, ANP32A, CORO2B, CLPX, MFSD2A, LOC100128361, NDUFS5, LAMB1, DPP8, EIF2B3, DYNLT4, BTBD19, PLK3, BEST4, ARMH1, CCBE1, LINC02903, DLD, CBLL1, SLC26A4-AS1, DNAJB9, THAP5,
SLC2A1-DT, SLC24A1, EDN2, SZT2, ZNF684, ZFP69B, APH1B, KLF17, AKR1A1, MMACHC, PRDX1, CCDC163, LINC01144, HPDL, MUTYH, TOE1, DYTN, MIR4472-1, KCNK9, LACTB, TRIT1, MYCL, HEYL, CCDC71L, BMP8A,
SNORA55, CHL1, LINC01004, LHFPL3-AS2, PDCD7, PIK3CG, BCAP29, MACF1, IPPK, ZWILCH, FOXJ3, MAP2K1, SCMH1, SLFNL1, CTPS1, SLFNL1-AS1, FCGBP, ITGA11, SKINT1L, INTS14, SLC2A1, PIAS1, RAB8B, B4GALT2, SMAP2,
NR2E3, CA12, KCNQ4, NFYC-AS1, MIR30C1, MIR30E, PPIE, RPS27L, KMT2E-AS1, PABPC4, TPM1, UBAP1L, KBTBD13, SPG21, EFCAB10, ANKDD1A, RINT1, RASL12, SLC51B, PNPLA8, ADK, GPR22, NEK11, CHD6, RHBDL2,
AIRIM, EPHA10, CDCA8, RSPO1, DNALI1, GNL2
